Organism: Homo sapiens
Source: GenCC gene-disease validity submissions

Genes (1):
- SYK (spleen associated tyrosine kinase): strong (autosomal dominant, Labcorp Genetics (formerly Invitae)) PMID:33782605; strong (autosomal dominant, PanelApp Australia) PMID:33782605; supportive (autosomal dominant, Orphanet) PMID:33782605

Disease: immunodeficiency 82 with systemic inflammation
Identifier: MONDO:0030308
